microRNA set: D-Amino acid metabolism
Species: Homo sapiens
Database: miEAA, KEGG mature

microRNAs (32):
hsa-miR-1250-3p, hsa-miR-153-5p, hsa-miR-1587, hsa-miR-16-5p, hsa-miR-193a-5p, hsa-miR-23a-3p, hsa-miR-3147, hsa-miR-335-5p, hsa-miR-3620-5p, hsa-miR-375-3p, hsa-miR-3925-3p, hsa-miR-4269, hsa-miR-4492, hsa-miR-4498, hsa-miR-4645-5p, hsa-miR-4656, hsa-miR-4673, hsa-miR-4674, hsa-miR-4675, hsa-miR-4741, hsa-miR-4764-3p, hsa-miR-5001-5p, hsa-miR-5088-3p, hsa-miR-515-5p, hsa-miR-519e-5p,
hsa-miR-5701, hsa-miR-6715b-5p, hsa-miR-6750-3p, hsa-miR-6829-5p, hsa-miR-7-5p, hsa-miR-762, hsa-miR-766-3p
